Organism: Mus musculus
Source: miEAA, NPInter mature

microRNAs (24):
- mmu-miR-138-1-3p
- mmu-miR-148a-3p
- mmu-miR-148b-3p
- mmu-miR-152-3p
- mmu-miR-1947-5p
- mmu-miR-200a-3p
- mmu-miR-291a-3p
- mmu-miR-294-3p
- mmu-miR-295-3p
- mmu-miR-302a-3p
- mmu-miR-302b-3p
- mmu-miR-302c-3p
- mmu-miR-302d-3p
- mmu-miR-338-3p
- mmu-miR-339-3p
- mmu-miR-448-3p
- mmu-miR-450a-2-3p
- mmu-miR-450b-3p
- mmu-miR-452-3p
- mmu-miR-467a-3p
- mmu-miR-467b-3p
- mmu-miR-467d-3p
- mmu-miR-467e-3p
- mmu-miR-669m-3p

microRNA set: Lefty1
